Organism: Mus musculus
Source: miEAA, KEGG mature

microRNAs (318):
mmu-let-7b-5p, mmu-let-7c-5p, mmu-let-7i-5p, mmu-miR-101a-3p, mmu-miR-103-3p, mmu-miR-105, mmu-miR-106a-5p, mmu-miR-106b-5p, mmu-miR-107-3p, mmu-miR-10a-5p, mmu-miR-10b-5p, mmu-miR-1187, mmu-miR-1192, mmu-miR-1194, mmu-miR-1195, mmu-miR-1198-5p, mmu-miR-1199-5p, mmu-miR-122-5p, mmu-miR-1224-5p, mmu-miR-124-3p, mmu-miR-1258-5p, mmu-miR-125a-3p, mmu-miR-125a-5p, mmu-miR-125b-2-3p, mmu-miR-125b-5p,
mmu-miR-1264-3p, mmu-miR-126a-3p, mmu-miR-126a-5p, mmu-miR-128-3p, mmu-miR-129-5p, mmu-miR-130b-3p, mmu-miR-132-3p, mmu-miR-133a-3p, mmu-miR-136-5p, mmu-miR-138-5p, mmu-miR-139-5p, mmu-miR-140-3p, mmu-miR-140-5p, mmu-miR-141-3p, mmu-miR-142a-3p, mmu-miR-143-3p, mmu-miR-144-3p, mmu-miR-145a-5p, mmu-miR-146a-5p, mmu-miR-146b-5p, mmu-miR-148a-3p, mmu-miR-148b-3p, mmu-miR-149-5p, mmu-miR-150-5p, mmu-miR-152-3p,
mmu-miR-155-5p, mmu-miR-15a-5p, mmu-miR-16-5p, mmu-miR-17-5p, mmu-miR-181a-5p, mmu-miR-181b-5p, mmu-miR-181c-3p, mmu-miR-181c-5p, mmu-miR-181d-5p, mmu-miR-182-5p, mmu-miR-1843a-5p, mmu-miR-188-3p, mmu-miR-188-5p, mmu-miR-1894-3p, mmu-miR-1894-5p, mmu-miR-1896, mmu-miR-1897-5p, mmu-miR-1898, mmu-miR-18a-5p, mmu-miR-18b-5p, mmu-miR-190a-5p, mmu-miR-1912-3p, mmu-miR-1936, mmu-miR-1943-5p, mmu-miR-195a-5p,
mmu-miR-1960, mmu-miR-1968-5p, mmu-miR-196a-5p, mmu-miR-196b-5p, mmu-miR-1970, mmu-miR-1971, mmu-miR-1981-5p, mmu-miR-199a-3p, mmu-miR-199a-5p, mmu-miR-19a-3p, mmu-miR-19b-3p, mmu-miR-1a-3p, mmu-miR-1b-5p, mmu-miR-200a-3p, mmu-miR-200b-3p, mmu-miR-200c-3p, mmu-miR-201-5p, mmu-miR-204-5p, mmu-miR-205-5p, mmu-miR-208a-3p, mmu-miR-208a-5p, mmu-miR-208b-3p, mmu-miR-20a-5p, mmu-miR-20b-5p, mmu-miR-212-3p,
mmu-miR-2136, mmu-miR-214-3p, mmu-miR-216a-5p, mmu-miR-217-5p, mmu-miR-219a-5p, mmu-miR-21a-5p, mmu-miR-22-3p, mmu-miR-222-3p, mmu-miR-223-3p, mmu-miR-224-5p, mmu-miR-23a-3p, mmu-miR-23a-5p, mmu-miR-23b-3p, mmu-miR-23b-5p, mmu-miR-24-3p, mmu-miR-26a-5p, mmu-miR-26b-5p, mmu-miR-27a-3p, mmu-miR-27a-5p, mmu-miR-27b-3p, mmu-miR-291a-3p, mmu-miR-291a-5p, mmu-miR-291b-3p, mmu-miR-291b-5p, mmu-miR-294-3p,
mmu-miR-295-3p, mmu-miR-297a-5p, mmu-miR-297b-3p, mmu-miR-298-5p, mmu-miR-29b-1-5p, mmu-miR-29b-2-5p, mmu-miR-29b-3p, mmu-miR-29c-3p, mmu-miR-301a-3p, mmu-miR-301b-3p, mmu-miR-302a-3p, mmu-miR-302b-3p, mmu-miR-302d-3p, mmu-miR-3057-3p, mmu-miR-3058-5p, mmu-miR-3064-5p, mmu-miR-3065-5p, mmu-miR-3069-3p, mmu-miR-3074-1-3p, mmu-miR-3077-3p, mmu-miR-3082-5p, mmu-miR-3085-3p, mmu-miR-3087-3p, mmu-miR-3089-5p, mmu-miR-3093-3p,
mmu-miR-3095-3p, mmu-miR-3095-5p, mmu-miR-30a-5p, mmu-miR-30b-5p, mmu-miR-30c-5p, mmu-miR-30d-5p, mmu-miR-30e-5p, mmu-miR-31-5p, mmu-miR-3100-3p, mmu-miR-3102-5p, mmu-miR-3106-5p, mmu-miR-3110-5p, mmu-miR-3113-5p, mmu-miR-320-3p, mmu-miR-323-5p, mmu-miR-324-3p, mmu-miR-326-3p, mmu-miR-328-3p, mmu-miR-329-3p, mmu-miR-331-3p, mmu-miR-335-3p, mmu-miR-335-5p, mmu-miR-338-3p, mmu-miR-339-5p, mmu-miR-340-5p,
mmu-miR-342-3p, mmu-miR-342-5p, mmu-miR-343, mmu-miR-344d-3p, mmu-miR-344e-3p, mmu-miR-344f-3p, mmu-miR-344f-5p, mmu-miR-3470a, mmu-miR-3470b, mmu-miR-3471, mmu-miR-3473a, mmu-miR-3473c, mmu-miR-3473d, mmu-miR-3475-3p, mmu-miR-34a-3p, mmu-miR-34a-5p, mmu-miR-34b-5p, mmu-miR-34c-5p, mmu-miR-351-5p, mmu-miR-362-3p, mmu-miR-362-5p, mmu-miR-363-5p, mmu-miR-365-3p, mmu-miR-369-3p, mmu-miR-370-3p,
mmu-miR-374b-5p, mmu-miR-374c-5p, mmu-miR-377-3p, mmu-miR-378a-3p, mmu-miR-381-3p, mmu-miR-384-5p, mmu-miR-3965, mmu-miR-3967, mmu-miR-409-3p, mmu-miR-410-3p, mmu-miR-410-5p, mmu-miR-425-5p, mmu-miR-449a-5p, mmu-miR-449b, mmu-miR-449c-5p, mmu-miR-451a, mmu-miR-466a-3p, mmu-miR-466a-5p, mmu-miR-466b-3p, mmu-miR-466c-3p, mmu-miR-466d-3p, mmu-miR-466d-5p, mmu-miR-466e-3p, mmu-miR-466e-5p, mmu-miR-466f-3p,
mmu-miR-466f-5p, mmu-miR-466g, mmu-miR-466h-5p, mmu-miR-466i-3p, mmu-miR-466i-5p, mmu-miR-466j, mmu-miR-466k, mmu-miR-466l-3p, mmu-miR-466l-5p, mmu-miR-466m-3p, mmu-miR-466m-5p, mmu-miR-466n-3p, mmu-miR-466n-5p, mmu-miR-466o-3p, mmu-miR-466p-3p, mmu-miR-466p-5p, mmu-miR-466q, mmu-miR-467f, mmu-miR-467g, mmu-miR-486a-5p, mmu-miR-486b-5p, mmu-miR-491-5p, mmu-miR-493-3p, mmu-miR-494-3p, mmu-miR-495-3p,
mmu-miR-497a-5p, mmu-miR-497b, mmu-miR-499-5p, mmu-miR-503-5p, mmu-miR-509-5p, mmu-miR-5101, mmu-miR-5107-5p, mmu-miR-511-3p, mmu-miR-5110, mmu-miR-5113, mmu-miR-5114, mmu-miR-5121, mmu-miR-5125, mmu-miR-5127, mmu-miR-5133, mmu-miR-532-3p, mmu-miR-539-3p, mmu-miR-540-3p, mmu-miR-541-5p, mmu-miR-542-3p, mmu-miR-546, mmu-miR-547-3p, mmu-miR-5626-3p, mmu-miR-568, mmu-miR-574-5p,
mmu-miR-590-5p, mmu-miR-599, mmu-miR-615-5p, mmu-miR-665-3p, mmu-miR-666-3p, mmu-miR-669a-3-3p, mmu-miR-669a-3p, mmu-miR-669b-5p, mmu-miR-669c-3p, mmu-miR-669f-3p, mmu-miR-669m-3p, mmu-miR-669m-5p, mmu-miR-669o-3p, mmu-miR-672-3p, mmu-miR-673-3p, mmu-miR-674-5p, mmu-miR-683, mmu-miR-686, mmu-miR-687, mmu-miR-692, mmu-miR-694, mmu-miR-696, mmu-miR-6998-3p, mmu-miR-7018-5p, mmu-miR-7025-5p,
mmu-miR-703, mmu-miR-704, mmu-miR-706, mmu-miR-709, mmu-miR-712-5p, mmu-miR-717, mmu-miR-7220-5p, mmu-miR-758-3p, mmu-miR-7b-5p, mmu-miR-804, mmu-miR-873a-5p, mmu-miR-875-3p, mmu-miR-878-5p, mmu-miR-9-5p, mmu-miR-92a-3p, mmu-miR-93-5p, mmu-miR-98-5p, mmu-miR-99b-5p

microRNA set: Cellular senescence
